Organism: Mus musculus
Source: MSigDB 2026.2.Mm, Mammalian Phenotype Ontology

Members (11):
Carm1, Ccn3, Cxadr, Foxp1, Hand2, Hhex, Klf3, Nf1, Pepd, Ptpn11, Zfpm2

Gene list: MP_INCREASED_ATRIOVENTRICULAR_CUSHION_SIZE
larger than normal mounds of embryonic connective tissue that bulge into the fetal atrioventricular canal
Exact source: MP:0003808
